Organism: Caenorhabditis elegans
Source: WormBase phenotype annotations

Genes whose perturbation gives this phenotype (7):
- sams-1 (putative S-adenosylmethionine synthase 1): (allele) WBPaper00044822
- atln-1 (GB1/RHD3-type G domain-containing protein): (RNAi) WBPaper00042415
- daf-12 (Nuclear hormone receptor HR3;Nuclear hormone receptor family member daf-12): (allele) WBPaper00052843
- cyp-37A1 (CYtochrome P450 family): (allele) WBPaper00052843
- daf-2 (Insulin-like receptor subunit beta;Protein kinase domain-containing protein;receptor protein-tyrosine kinase): (allele) WBPaper00046981
- emb-8 (NADPH--cytochrome P450 reductase): (allele) WBPaper00052843
- plin-1 (Perilipin-1 homolog): (allele) WBPaper00058717; (RNAi) WBPaper00058717; (RNAi) WBPaper00048536

Further genes annotated to more specific terms (57):
acox-1.1, acox-1.2, acs-1, acs-3, acs-4, act-5, ahcy-1, ant-1.1, atgl-1, cey-2, cnd-1, cst-1, cst-2, ctl-1, ctl-2, ctl-3, cyp-29A2, daf-22, dhs-16, dhs-28, dhs-3, ech-8, eef-2, F26D10.24, F45H10.2,
F54C9.7, F54H5.11, fat-6, fitm-2, glo-3, hsp-1, klf-3, let-767, lipl-5, lpin-1, ltah-1.2, lys-7, maoc-1, mboa-7, mdt-28, mthf-1, ntfc-1, paqr-2, pept-1, pes-9, pho-1, pmt-1, prx-10, rpl-19, rps-15,
rps-9, sft-4, sptl-1, tkt-1, vit-6, Y54G11A.22, Y54G11A.24

Phenotype: fat associated bodies variant
Animals exhibit variations in the formation or disassembly of fat containing organelles compared to control.
Identifier: WBPhenotype:0001901
Parent terms: is a organelle organization biogenesis variant
Child terms with annotated genes: fat associated bodies reduced (7); fat associated bodies increased (42); fat associated body size increased (11); fat associated body size decreased (8)
